Organism: Homo sapiens
Source: Enrichr library Rummagene transcription factors
Set type: gene sets mined from supplementary tables of open-access papers
Resource: https://rummagene.com/

Genes (10):
S100A8, S100A9, SOCS3, STAT4, TBX21, TLR3, TLR5, TNFAIP3, TNFRSF8, TNFSF13B

Gene list: PMC8289692-JEM 20200344 TableS3.docx-0-RORC RORC
Study: PMC8289692
